# Goserelin

Organism: Homo sapiens
Source: miEAA, SM2miR mature

microRNAs (24):
- hsa-miR-99a-5p
- hsa-miR-135a-5p
- hsa-miR-638
- hsa-miR-9-3p
- hsa-miR-10b-5p
- hsa-miR-125b-5p
- hsa-miR-200b-3p
- hsa-miR-1229-3p
- hsa-miR-210-3p
- hsa-miR-148a-3p
- hsa-miR-128-3p
- hsa-miR-203a-3p
- hsa-miR-134-5p
- hsa-miR-100-5p
- hsa-miR-200a-3p
- hsa-miR-601
- hsa-miR-301a-3p
- hsa-miR-149-5p
- hsa-miR-7-5p
- hsa-miR-429
- hsa-miR-9-5p
- hsa-miR-887-5p
- hsa-miR-663a
- hsa-miR-130b-3p
